Organism: Rattus norvegicus
Source: Gene Ontology annotations
Aspect: biological process
Evidence codes: ISO sequence orthology; NAS non-traceable author statement

Genes annotated directly (3):
- Chat (choline O-acetyltransferase): acts upstream of or within, ISO
- Scn9a (sodium voltage-gated channel alpha subunit 9): involved in, NAS PMID:9037087
- Edn1 (endothelin 1): acts upstream of or within, ISO

GO term: rhythmic excitation
Any process involved in the generation of rhythmic, synchronous excitatory synaptic inputs in a neural circuit.
Identifier: GO:0043179
Parent terms: is a rhythmic synaptic transmission
